Increased total CD8+ T cell proportion
Homo sapiens, Human Phenotype Ontology gene annotations

Abnormal increase of cytotoxic CD3+CD8+ T cells, measured as percentage of total CD3+ T cells in the blood, compared to a reference range for a given sex and age-group. These are usually measured within the TCR alpha/beta positive population.

Identifier: HP:0025836
Synonyms: Elevated CD8+ T cell percentage; Increased CD8 percentage
Parent terms: is a Increased total CD8+ T cell number

Genes with this phenotype in their diseases (1):
- TOP2B (DNA topoisomerase II beta): B-cell immunodeficiency, distal limb anomalies, and urogenital malformations (OMIM:609296, 1/4)
